N-acetylneuraminate biosynthetic process
Rattus norvegicus, Gene Ontology annotations

The chemical reactions and pathways resulting in the formation of N-acetylneuraminate, the anion of 5-(acetylamino)-3,5-dideoxy-D-glycero-D-galacto-non-3-ulosonic acid.

Identifier: GO:0046380
Synonyms: N-acetylneuraminate anabolism; N-acetylneuraminate biosynthesis; N-acetylneuraminate formation; N-acetylneuraminate synthesis
Parent terms: is a N-acetylneuraminate metabolic process; is a amino sugar biosynthetic process; is a carboxylic acid biosynthetic process
Aspect: biological process
Evidence codes: IBA biological aspect of ancestor; IC inferred by curator; IDA direct assay; ISO sequence orthology; TAS traceable author statement

Genes annotated directly (3):
- Gne (glucosamine (UDP-N-acetyl)-2-epimerase/N-acetylmannosamine kinase): involved in, TAS PMID:15330759; IC PMID:9305887; ISO
- Nanp (N-acetylneuraminic acid phosphatase): involved in, IDA PMID:16237198; IBA; ISO
- Nans (N-acetylneuraminate synthase): involved in, ISO
